Panc 02.03
Homo sapiens, Enrichr library DepMap WG CRISPR Screens Sanger CellLines 2019

Set type: genes whose CRISPR knockout reduces the fitness of a cancer cell line
Resource: https://depmap.org/

Genes (373):
TM2D2, ZNF705D, TEAD1, GJA1, LSM10, KRTAP5-8, KRAS, TMED7-TICAM2, MBTPS1, ZNF658, VCX2, ZNF273, MED26, TRPM7, DCTN4, WDR46, CYFIP1, SPRR2G, H2BC21, BAP1, MCPH1, NOL11, KRTAP12-4, PPP2R5C, TTC19,
CPSF4, CENPU, COX20, DEFB125, S100G, CHD4, PIGC, PHC1, TVP23C, SPTLC1, BPIFC, PRAMEF7, H2BC18, H2AC18, MYBL1, DEFB114, VRK1, RAB6A, TLK2, FUBP1, ALKBH8, TAS2R19, TCEAL7, DPCD, PFN1,
ARSK, MIS18BP1, RAP1B, KRTAP4-7, ME2, PPIL1, ZNF28, PTMA, DEFB118, LHX5, SIGLEC11, SOCS5, ARMC10, SCAP, MYO1G, TAF5L, NOX1, CMC1, DDX42, SLITRK2, AKIRIN1, MED19, RAB10, PDE4DIP, MLX,
PPP1CA, ZMYM2, TPRKB, NSMCE4A, TICAM2, STT3A, BANK1, CAND1, MPRIP, PFDN1, PDCD5, ZNF429, WFDC9, SRPK2, H2BC5, PRP4K, TRMT11, H4C14, GTF2IRD2, TMEM258, ID2, RBM10, ZDHHC13, HNRNPA1, SLC7A1,
KANSL1, KRTAP4-6, SKA3, PARL, SUCLA2, CEND1, BRMS1, IL18, OCM2, TM2D1, ZNF98, NAA16, OTUD4, TCERG1, NSMCE2, DNMT1, NOTCH2NLA, MCTS1, PLEKHA3, CDCA5, TMEM230, PDE3B, DLGAP5, TDG, VPS37A,
CCDC102B, KLF5, EDF1, KCTD9, ZNF225, EFR3A, P2RY10, NSUN7, CAPS2, OIP5, COMMD8, FOSL1, BUD13, PCNP, IFNL2, MT1H, MALL, SPTSSB, STXBP3, FERMT1, H2AZ1, KRT8, SASS6, CIT, CCDC152,
DPAGT1, PTMS, MICOS10, NSMCE1, KDELR2, RB1CC1, CENPT, SLC2A1, DDX51, KIF14, TMEM14B, DNAJB6, FBXO42, IFNGR1, ASPHD2, MGAT4A, NXT1, SMS, LCE2B, HMGN5, ASH2L, HSBP1, CXCL11, HNRNPD, MEIS3,
PAQR6, KDSR, CMTR1, GGNBP2, TACC3, CFLAR, UBE2S, TIMCC, RPAIN, SLC35F5, SNRNP48, USP18, EIF4G2, ERCC6-PGBD3, ID1, MST1, SLC35A3, PPP2CA, FAM204A, TBL1XR1, G3BP2, OCIAD1, GTF3C4, DYNLL1, WBP1,
NISCH, OCM, GBP5, SCGB1C1, NT5C3A, DDX3X, PRPF39, MED8, ACOT9, ARPC2, NSMCE3, HSP90B1, IMMT, ELOVL4, GTF3C5, SLC25A38, CIMAP3, RPL26L1, KDM2A, BORA, SEC62, TUBG2, YPEL5, HEPN1, METTL15,
MOB4, NDE1, JUNB, INTS10, TMSB15A, PPAT, AKAP3, PTBP1, NCKAP1, ANAPC15, KAT7, USP15, SYVN1, BDP1, KIFBP, EPHA3, LRRC1, ZNF714, EAF1, TGIF2-RAB5IF, FCGR1A, TRA2B, FCER1A, KLHDC10, FTSJ3,
RGPD4, ZC3HC1, FAM133B, HMGN2, GMNN, PFDN5, CEP192, PER2, WDR83, ZNF286B, PSMG1, TIPARP, CASTOR3P, MMGT1, EXOC2, KLHL5, CNOT4, ST3GAL1, CIMIP2A, E2F1, CDC25B, TMEM255A, MED1, MTRF1, ARPC3,
WASF2, RNF4, BCAP29, XRN1, HSD17B7, MED25, TRIP12, IFT88, TM2D3, WDR7, HADHA, ATP5MF, WAC, LSM12, KIF20A, NIPSNAP2, KRTAP23-1, YWHAZ, MRPS5, ANLN, PSMC5, CENATAC, SRP72, ZMAT2, TIMM23,
H3C15, PDAP1, ROMO1, PIGH, UQCR11, SNAP23, TUBB4B, NUP58, TRAF7, RASD2, ST3GAL6, TVP23C-CDRT4, AP3S1, BBS5, HSPD1, ABHD17B, UROD, EGFR, CNTNAP3B, ISY1-RAB43, GFPT1, ANKIB1, RIC1, CCNB1, TCEA1,
BCAP31, MIXL1, RPS6KB1, MFN1, IGLON5, MAPK1, HNRNPM, BMPR1A, XAGE3, CCNE2, SPAG5, EAPP, CORT, SPOP, SHOC2, GTF2H2, AMD1, YES1, ARHGEF7, AP3M2, ATF2, ZNF141, PERP, RPN2, ACSL4,
SKAP2, RTN4IP1, VCF2, MIX23, SNAPIN, ACAP2, STX4, CNOT1, TBCE, ARID4B, MMAB, RIMKLB, C6orf62, NT5DC1, FECH, RIMBP3B, SC5D, OLA1, IGF1R, POLR1E, NFE2L3, PTRH2, RBBP7
